Cell type: Satellite glial cells
Species: Mus musculus
Database: PanglaoDB
Organ: Brain
Germ layer: Ectoderm

Canonical markers (23):
Epor, Glul, Aqp4, Tlr4, P2ry12, Cnga3, Slc6a1, Ednrb, Gfap, Kcnj10, Il17a, P2rx7, Bdkrb2, Tnf, Ptgds, Jak2, Sstr1, Il6, Tgfa, Slc1a3, Cdh1, Mapk1, Sox2
